Organism: Danio rerio
Source: Alliance of Genome Resources disease annotations
Evidence codes: IEA electronic annotation; TAS traceable author statement

Associated genes (10):
- acvrl1 (activin A receptor like type 1): implicated via orthology, IEA based on ACVRL1 (Hsa), Acvrl1 (Mmu)
- bmp10 (bone morphogenetic protein 10): implicated, TAS (pt527) PMID:31828546
- eng (endoglin): implicated, TAS PMID:32538908; TAS (mu130) PMID:36861761 | implicated via orthology, IEA based on ENG (Hsa), Eng (Mmu)
- gdf2 (growth differentiation factor 2): implicated via orthology, IEA based on GDF2 (Hsa)
- smad4a (SMAD family member 4a): implicated via orthology, IEA based on SMAD4 (Hsa)
- smad4b (SMAD family member 4b): implicated via orthology, IEA based on SMAD4 (Hsa)
- tgfb1a (transforming growth factor, beta 1a): marker via orthology, IEA based on TGFB1 (Hsa)
- tgfb1b (transforming growth factor, beta 1b): marker via orthology, IEA based on TGFB1 (Hsa)
- tnfa (tumor necrosis factor a (TNF superfamily, member 2)): marker via orthology, IEA based on TNF (Hsa)
- tnfb (tumor necrosis factor b (TNF superfamily, member 2)): marker via orthology, IEA based on TNF (Hsa)

Disease: hereditary hemorrhagic telangiectasia
A vascular disease characterized by the presence of multiple arteriovenous malformations that lack intervening capillaries and result in direct connections between arteries and veins.
Identifier: DOID:1270
Synonyms: hereditary hemorrhagic telangiectasia of Rendu, Osler, and Weber; HHT; ORW Disease; Osler's disease; Osler disease; Osler-Rendu disease
Parent terms: is a autosomal dominant disease; is a telangiectasis; is a vascular hemostatic disease; is a Vascular Malformations
Child terms with annotated genes: juvenile polyposis-hereditary hemorrhagic telangiectasia syndrome (2)
